Il36 uprabasal, Skin
Homo sapiens, singleCellBase

Papers: Single-cell RNA sequencing reveals cell type-specific HPV expression in hyperplastic skin lesions
Tissue: Skin

Markers, PMID 31425970 (10):
SPRR2A KRT10 DMKN SERPINB4 SLPI SPRR1B KRTDAP SBSN S100A7 KRT1
